# Primary Cholangiocarcinoma Of Intrahepatic Biliary Tract

Organism: Homo sapiens
Source: Harmonizome dataset DisGeNET Gene-Disease Associations
Set type: disease
Association: gene-disease associations curated from genetic association studies
Measurement: genetic association by data aggregation from genome-wide association and other genetic association studies

Genes (241):
ABCB1, ABCC1, ACTB, ADGRE2, ADGRE5, AFP, AGR3, AKT1, AKT3, ALB, APC, ARAF, ARID1A, ARSA, ASPH, ATF2, AZIN2, BAP1, BAX, BCL2, BECN1, BHLHE40, BMI1, BRAF, BRCA2,
CAPNS1, CBLB, CCHCR1, CCND1, CCR7, CD274, CD276, CD44, CD55, CD68, CDH1, CDH2, CDK4, CDKN2A, CDX2, CEACAM3, CEACAM5, CEACAM6, CEACAM7, CHD1L, CKAP4, COL3A1, COMMD3-BMI1, CPS1, CRP,
CTAG1A, CTAG1B, CTNNB1, CUL4A, CXCL12, CXCL5, CXCL9, CXCR4, CYP17A1, CYP7A1, DAPK1, DECR1, DLEC1, DMBT1, DNER, DPYD, EEF1A2, EGFR, EPCAM, EPHA2, ERBB2, ERCC2, ESR2, ESRRB, EYA4,
EZH2, FABP5, FAP, FBLN1, FBXW7, FCGBP, FGFR2, FGFR4, FLT4, FOXM1, FSCN1, FTO, GAB1, GADL1, GINS2, GLP1R, GLS, GLUL, GNAS, GNE, GPC3, GRB2, GSTP1, H2AZ1, HDAC1,
HDAC8, HDAC9, HHLA2, HIF1A, HMGB1, HOMER1, HOXB7, HRAS, HSF1, HSPA4, HSPA9, HSPG2, IDH1, IDH2, IL1B, IMP3, IRS2, ITGA3, ITGB3, KAT6A, KDR, KRAS, KRT19, KRT20, L1CAM,
LDHA, LIAT1, LOXL2, LRRFIP1, LRRK2, MAGI1, MAP2K7, MAPK3, MDM2, ME1, MECOM, MFAP5, MLH1, MMP2, MMP9, MMRN1, MUC1, MUC13, MUC2, MUC5AC, MUC6, MYC, NEUROG1, NF2, NOTCH1,
NR4A3, NRDC, NUAK1, OGG1, P2RX7, PBRM1, PCSK7, PCYT1A, PDZK1IP1, PECAM1, PIK3CA, PIK3CB, PIK3CD, PIK3CG, PKM, POSTN, POU5F1, PPA1, PPHLN1, PPM1D, PROM1, PRRT2, PSG2, PSMD10, PTEN,
PTHLH, PTK7, PTP4A1, PTPN3, RAB1A, RAD51, RAF1, RASSF1, RBP1, REG4, RNF2, RNF43, ROS1, RPL41, RUNX1, RUNX3, S100A11, S100A6, SATB1, SDC1, SDC2, SEMA6A, SETD2, SFRP1, SHMT2,
SLC29A1, SLC7A5, SMAD2, SMAD4, SMUG1, SOX9, SPINK1, SPP1, SRC, STAT3, STK11, STYK1, TAFAZZIN, TAP2, TET1, TFDP1, TFF1, TGFB1, TGFBI, THY1, TIMP1, TLR2, TNF, TP53, TPM1,
TRAF4, TRIM44, TYMS, UBE2F, UBE2M, UHRF1, UHRF2, VEGFA, VEGFC, VIM, VTCN1, WNT3A, WWOX, YAP1, ZC3H12A, ZHX2

Link: https://www.disgenet.org/browser/0/1/0/C4284013
